Human parechovirus 4 3C
Homo sapiens, Enrichr library Virus-Host PPI P-HIPSTer 2020

Set type: human proteins that interact, or are predicted to interact, with a virus or viral protein
Resource: http://phipster.org/

Genes (15):
- ATM (ATM serine/threonine kinase)
- EP300 (EP300 lysine acetyltransferase)
- FN1 (fibronectin 1)
- GRB2 (growth factor receptor bound protein 2)
- SFN (stratifin)
- SRC (SRC proto-oncogene, non-receptor tyrosine kinase)
- STAT1 (signal transducer and activator of transcription 1)
- STAT3 (signal transducer and activator of transcription 3)
- TARS1 (threonyl-tRNA synthetase 1)
- YWHAB (tyrosine 3-monooxygenase/tryptophan 5-monooxygenase activation protein beta)
- YWHAE (tyrosine 3-monooxygenase/tryptophan 5-monooxygenase activation protein epsilon)
- YWHAG (tyrosine 3-monooxygenase/tryptophan 5-monooxygenase activation protein gamma)
- YWHAH (tyrosine 3-monooxygenase/tryptophan 5-monooxygenase activation protein eta)
- YWHAQ (tyrosine 3-monooxygenase/tryptophan 5-monooxygenase activation protein theta)
- YWHAZ (tyrosine 3-monooxygenase/tryptophan 5-monooxygenase activation protein zeta)
